Phenotype: normal chromatin silencing at heterochromatin island
Species: Schizosaccharomyces pombe
Database: PomBase single-locus phenotype annotations
Description: A transcription regulation phenotype observed in the vegetative growth phase of the life cycle in which chromatin silencing at one or more heterochromatin islands is normal (i.e. indistinguishable from wild type).
Identifier: FYPO:0007226
Synonyms: normal chromatin silencing at heterochromatin island during vegetative growth
Parent terms: is a normal chromatin silencing

Genes whose perturbation gives this phenotype (3):
- abo1 (ATPase histone chaperone Abo1): abo1delta (deletion, quantitative PCR) PMID:32269268
- cpn1 (caprin): cpn1delta (deletion, quantitative PCR) PMID:40063661
- mkt1 (post-transcriptional RNA stability regulator Mkt1): mkt1delta (deletion, quantitative PCR) PMID:31822915
